Organism: Homo sapiens
Source: DisGeNET, all sources
Class: Disease or Syndrome

Score 0.3 or more (1):
- SLC35C1 (solute carrier family 35 member C1)

Score below 0.1, mostly text-mined (8):
DLD ITGB2 LAD1 COX8A DHCR7 FUT4 GNE TAT

Disease: Congenital disorder of glycosylation, type 2C
UMLS: C0398739
